Organism: Mus musculus
Source: Enrichr library MGI Mammalian Phenotype Level 4 2024
Set type: genes associated with a phenotype
Resource: http://www.informatics.jax.org/

Genes (18):
- Pole (polymerase (DNA directed), epsilon)
- Pold1 (polymerase (DNA directed), delta 1, catalytic subunit)
- Msh6 (mutS homolog 6)
- Stk11 (serine/threonine kinase 11)
- Apc (APC, WNT signaling pathway regulator)
- Tpx2 (TPX2, microtubule-associated)
- Mlh1 (mutL homolog 1)
- Dcc (DCC netrin 1 receptor)
- Men1 (multiple endocrine neoplasia 1)
- Pax6 (paired box 6)
- Smad4 (SMAD family member 4)
- Ctnnb1 (catenin beta 1)
- Tnk1 (tyrosine kinase, non-receptor, 1)
- Nuak2 (NUAK family, SNF1-like kinase, 2)
- Trp53 (transformation related protein 53)
- Cdx2 (caudal type homeobox 2)
- B3gnt6 (UDP-GlcNAc:betaGal beta-1,3-N-acetylglucosaminyltransferase 6)
- Tcf7 (transcription factor 7, T cell specific)

Set: Increased Intestinal Adenoma Incidence MP:0002404
